Organism: Saccharomyces cerevisiae S288C
Source: Gene Ontology annotations
Aspect: molecular function
Evidence codes: IBA biological aspect of ancestor; IDA direct assay; IEA electronic annotation; IMP mutant phenotype; ISS sequence or structural similarity; RCA reviewed computational analysis

Genes annotated directly (1):
- HIS4: enables, IDA PMID:379004; IMP PMID:5919326; IEA; ISS; 3 more

GO term: histidinol dehydrogenase activity
Catalysis of the reaction: H2O + L-histidinol + 2 NAD+ = 3 H+ + L-histidine + 2 NADH.
Identifier: GO:0004399
Parent terms: is a oxidoreductase activity, acting on the CH-OH group of donors, NAD or NADP as acceptor
